Organism: Homo sapiens
Source: Probes & Drugs

Targets (4):
- SLC6A2 (solute carrier family 6 member 2): cellular pActivity 5.77
- SLC6A3 (solute carrier family 6 member 3): cellular pActivity 5.36
- SLC6A4 (solute carrier family 6 member 4): cellular pActivity 6.0
- HTR1A (5-hydroxytryptamine receptor 1A): cellular pActivity 8.1

Compound: PD178811
